# vitamin B12 deficiency

Organism: Homo sapiens
Source: DISEASES (Jensen lab), knowledge channel; confidence from 1 to 5

A vitamin metabolic disorder that results from low blood levels of vitamin B12.

Genes annotated directly (1):
- TCN2 (transcobalamin 2): confidence 5, MedlinePlus

Identifier: DOID:0050731
Synonyms: cobalamin deficiency; hypocobalaminemia; vitamin B12 deficiencies
Parent terms: is a vitamin metabolic disorder; is a Vitamin B Deficiency
Child terms with annotated genes: transcobalamin II deficiency (1)
